Organism: Homo sapiens
Source: Harmonizome dataset TargetScan Predicted Conserved microRNA Targets
Set type: microRNA
Association: target gene-microRNA associations predicted using conserved miRNA seed sequences
Measurement: association by computational motif search

Genes (842):
MCL1 PCTP SLC39A9 SLITRK6 LACTB PPAT OSBPL9 FLVCR2 ENPEP WARS1 DPH2 STARD13 DRAM2 ELAC2 SLC4A10 GANC BIN2 ANKRD42 NPL TSTD2 DUS1L FUT4 TRIM71 ZSCAN29 LFNG
LDAH MFHAS1 THEMIS2 PSTPIP2 RAPGEF5 RBM20 GTPBP2 NHSL3 PPP4R3A LBH TBC1D8B FBXW4 C19orf38 EPO LIPA ZNF460 CCR2 MYT1 CYP24A1 IER3IP1 RFXANK MAP3K10 GK5 MBD1 SEMA4D
SWSAP1 TAF9B SLC46A3 TOR2A ARSI EVA1A LRRC10B TBC1D1 TTPA HINFP VSIR ZNF343 RUFY3 BCAN PRXL2A SAMD10 SSTR3 VPS4B ACHE COL4A3 ENPP1 SLC26A6 CCNJ ZSWIM6 CRB2
SCARB1 FOXD2 ZSWIM5 NEU1 SLC4A8 GALNT14 ZNF624 ORC2 KLHL6 MAPK12 CGN TSEN54 ABHD6 GLB1L2 SMG1 ACER2 TRIAP1 C6orf47 PSMB8 ERBB3 TTC7A KLF13 PPT1 HCN3 EXO5
SPTB MAN1B1 CDC42BPG CYB5D1 ZNF691 XKRX GCNT1 SH3TC2 SEMA4C SLC35A4 MAP3K11 ANAPC16 NUP210 CGREF1 RABEP2 INTS7 ESRRA MLF2 EIF1AD CPSF6 ANKRD29 UCK2 C1orf210 DIS3L2 PRRC1
RABL6 TNFSF4 PCSK7 HDDC3 SPEG ABHD3 FAM169BP ANPEP CASP2 PGAP3 SIRAL2 ZNF304 ABTB1 TNFAIP3 ZNF792 NIPAL4 BMPR1B LRFN2 GFUS ZNF385A IRF4 KCNS3 EIF2B5 PTPN18 GGA2
KMT5C RAF1 VTCN1 PRMT2IP CACNB3 DHX33 AGGF1 TAT UBN1 CCDC142 SYVN1 SH3BP5L CDH5 CORO2A USP2 RND2 TRIM7 SLC25A15 SULT4A1 NT5DC1 TMEM161B CHTF8 MFN1 EBF4 MICALL1
ANKRD50 PRDM1 DENND6A ANO6 ZFYVE1 DIRAS1 SEMA4F GFOD2 ETV6 TMPRSS13 TP53INP1 ACTMAP TOMM40 AGO2 HOXD9 TAFAZZIN PMM2 FOXK2 NBEAL2 SUV39H1 DPF2 SERTAD3 SOX11 RPS6KA1 RUSC2
ASPHD1 NIN RETREG2 SRRM3 SLC38A9 IST1 LCLAT1 MSI1 SLC68A1 PPME1 CSNK2A1 THY1 BDH1 RHOQ GPC4 VDR OGFR PARP14 MAP3K13 RBM38 SRPRB RBM7 GLIPR1 NCKAP5L MAMDC2
KDM4B KCNIP3 HIF1AN BAK1 PCGF6 TXNRD1 M6PR SLC7A1 WIPF2 HOMEZ BAP1 DGAT1 TMEM168 NIBAN2 NECAB3 TRAPPC6B KLC2 CLEC16A CABP5 RAPGEFL1 TMEM120B AKT1S1 NKAPD1 SZRD1 CDC42SE1
ACACB SGSM2 ELOVL6 TYSND1 LOXL1 SANBR PACS2 PRTG PRSS35 FAM107B USP45 ASB13 TRIL ST6GAL1 SACK1F DYNLT3 ZC3H7B NXF1 UBE2G1 UBL4B ENTPD4 SMURF1 SYDE2 KCTD15 ATP10D
MTUS1 HOXB3 OPALIN LIN28A NATD1 HK2 PTPA ALPK3 SH3BP4 KCNH7 FBXO45 DDX42 NKPD1 IER2 GMIP SLC16A6 GPR107 ANKRD33B IL16 NDRG3 MYO18A BRWD1 EMID1 TMEM101 RAB3D
GOPC SAR1B SLC39A13 GALNT7 RREB1 RS1 FLOT2 COPZ1 SHISAL1 SLC4A4 ELOVL4 SBNO1 USP37 ENTPD1 KCTD21 CHAMP1 ALDH1A3 SMCR8 OLFML2A ARID3B B3GALNT2 PI4K2B GRB10 SLC17A7 IL6R
PODXL TBX4 FOXS1 LIFR BCL2L12 ANKRD44 ADAM9 NRXN1 ARFGEF3 MEGF8 USP8 MGAT4A UBE2L3 PROX1 ASIC1 SCRT2 MYO7A RHOT2 RASL10B LNPEP ULK3 STXBP5L SLC6A17 QSOX2 RALGPS2
KPNA6 UBR2 BORCS6 SEMA4B PTH1R GPR153 KHNYN FAT4 LGI2 UBE2R2 ATP5MC2 TGOLN2 RET CAMSAP3 ASB4 RMND5A SEL1L ZNF76 ITGA9 PDE7A RIT1 TLE3 NCAN FAABTP GPATCH8
NCOR2 PIP5KL1 CDR2L NEMP1 NCLN RBAK BMF ACOT13 BPNT2 APC TIMM17B PLEKHA8 CD300LF DAZAP2 ENTPD3 NECTIN2 CCDC71L MED15 HAPLN1 PSMD7 KCNH4 ARID3A ABCC4 VPS36 SYN2
CYTH1 BCAT1 ZNRF3 GGT7 HCN1 CPEB3 BAZ2A ZBTB37 FGFR2 KNOP1 MIMS2 PPP2CA CCBE1 SHTN1 GRK2 SMG5 CD248 ECE1 SLCO2A1 USP12 MAVS ZBTB33 ZNF281 COPS7B CLIP2
TMEM123 ANGPT2 HCN4 TMBIM6 SLC35C1 LAMA4 GJC1 GDNF MIGA1 BRPF1 DUSP6 RASGRF1 RBM24 STAT3 PHF23 DNAJC14 ZNF12 SIRT7 CBLL1 SARM1 KLHL24 ZSWIM4 LRP4 SORT1 RIPOR2
FUT1 RFX5 TMEM26 DNAJB5 DTX4 ZFP62 SUN1 VEGFA TRPS1 UBTD1 IFFO1 CNNM1 DPP9 LIF FAM53C REST AMER2 TLK2 CELSR2 RASAL2 ATOH8 CEP85 PLEKHM3 LURAP1L STX6
PLAGL1 CECR2 ELOVL1 SLC24A2 HNRNPUL2 TMEM198 EIF4EBP1 RNF121 EDEM1 ACSL6 NEDD9 BAG4 MAP2K7 DIS3 CPM NKIRAS2 NAIF1 TACC2 GLS PEAK1 GAB4 STMN3 ARHGEF1 HOXD1 MTF1
ZCCHC8 TMEM132E OVOL1 BCLAF3 SVIP GRHL1 NIP7 TSPAN12 MAP3K1 ADAMTS14 TRAF6 PRKAA2 SCARA5 ST6GALNAC6 USP38 AREL1 PHC2 TRIB2 GLTP SLC7A6 ST8SIA4 MAPRE2 ERCC6 PPP1R37 ATP13A3
KIAA0319L NAA25 SRSF6 SLC8A2 ESYT1 CDK19 CDK16 FOXQ1 CACNB1 ELL ESRRG IKZF4 WDR1 CORO7 SRF GRIN2A OTUB2 MTMR3 UNC5C PGP SLCO2B1 DCTN1 ARCN1 NRG3 FGFR1
ZKSCAN5 DUSP7 FAM135B DNAJB2 JADE2 QKI UBE2J1 PDPR CCNJL VAV3 TDG MAPK14 TAF5L SLC71A2 SCN5A RNF144A ANTXR2 TMED9 BCL2L2 TMEM170B ZNF704 VANGL1 SPSB1 NEO1 CACNA1B
ZNF652 ATP2B3 PHF20 UBR7 GPC6 USP46 TMEM87B RYBP VCPIP1 VPS37B TMEM86A DOCK3 ZMYM2 SMAD2 TMEM201 NAGA SESTD1 MMP11 RAB6B TMCC2 IGSF11 MUL1 POU2F2 NUMBL LPCAT4
RASSF3 ZNF236 PPM1H FGF9 KCNK10 ZBTB7A PELI2 GAS2L1 LONRF2 FURIN PCNX1 SNX18 GAB2 BMPR2 CDKN2B TMEM135 FAM174B FGF14 TENT5A EDC3 FBXO10 INO80D PPP2R5C RAB8B CIBAR2
RASGEF1A MIB1 SLC27A4 LIMK1 PGCKA1 MAPKAPK2 PPP1CA DUSP3 SOCS4 LCORL TET3 YWHAG E2F3 LIN28B MSRB3 ST18 CORO2B TLCD5 REEP3 PIK3CD PHYHIP DNAL1 ANKRD13B MEGF9 DICER1
MARK2 KCNA1 PHOX2B FAM131B LCOR B4GALT6 LRRC8A RGS6 CLDN12 SCARF2 FAM234B DPYSL4 SH2B3 MAP3K3 KCNJ12 ITGB3 PARM1 ABL2 LYPLA2 ACVR1C UBASH3B PPM1A AKAP19 SRGAP2 ARF3
MASP1 CDS2 NIPA1 RETREG3 BBC3 PPP1R9B KLF16 TET2 SASH1 ATXN1L ADCY1 CACNB2 DNAL4 KATNIP COL11A2 SLC18A3 GRSF1 PAFAH1B1 MXRA8 FNDC3B WIZ SPSB4 ATG4D PPARA KCNH3
EIF5A2 ADAM11 ZDHHC7 CRTC1 EPHA10 MIDEAS ADAMTS4 LIMD2 ADGRG5 EAF1 PTAR1 AKAP13 KCNH1 HMGB3 UBE2W HYCC2 RNF44 KSR2 NRM TNFRSF1B ADAMTS15 HIC2 CDC14B SNX27 MSL1
FRAS1 CRAMP1 ZNF148 UVRAG YES1 LRRC8B BRSK2 RORA RNF144B CSRNP3 RAP1GAP2 ATP1B4 KLF3 PIK3C2B RHOBTB2 ABR DAAM2 YOD1 ABL1 CACNG2 ZDHHC9 SHISA6 ZNF518A MKNK2 CREB1
PDK3 RIMKLA PIP4K2B RAB22A IQSEC2 SP7 CTDSP2 MEF2D SGPL1 SMAD4 DAGLA MAF SCN4B TAOK1 BACH1 ONECUT2 NAA40 LSM8 ETS1 NFIB MOCS1 SEPTIN11 VAX1 APBA1 GDF11
SACK1H ATXN7L3 ATXN1 LYPD6 IPMK MXD4 MTUS2 SNTB2 SYT2 ATXN3 SLC23A2 DCP1A DVL3 RAB3IP YIPF6 LUZP1 ZBTB43 VANGL2 BSN B4GALT1 ZBTB34 IP6K1 ZC3H12B TSHZ2 SLC25A53
SNAP29 TADA2B RNF222 ZBTB38 PIP5K1C JMY FOXN3 CBX7 SCN2B CSNK1G1 PLXNA1 SUSD6 NOS1AP MAPK1IP1L SCD FAM78A LPP ERBB4 SETD7 ELAVL1 CORO1C GRIP2 AHRR MBNL3 CCDC85C
ZBTB47 POU2F1 NUP50 ZNF395 SCRT1 ZNF664 GPR173 SP1 TSPAN14 RBFOX2 TMEM229B TEF ANKH PLAGL2 SLC31A1 BCL2 ZNF512B

Gene set: hsa-miR-125a-5p
Link: http://www.targetscan.org/cgi-bin/targetscan/vert_70/targetscan.cgi?mirg=hsa-miR-125a-5p
